SIRPB1 (Homo sapiens): relations recorded in curated interaction databases

SIRPB1 interacts with APOC1 (IntAct/BioGRID) [PMID 32296183]; BPIFA1 (IntAct/BioGRID) [PMID 32296183]; BRD1 (BioGRID) [PMID 31753913]; CD47 (IntAct) [PMID 17070842]; DAB1 (IntAct/BioGRID) [PMID 25416956]; KIF2A (IntAct) [PMID 10940905]; MEOX2 (IntAct/BioGRID) [PMID 25416956]; RBFOX1 (IntAct/BioGRID) [PMID 32296183]; RBPMS (IntAct/BioGRID) [PMID 25416956]; SIRPA (BioGRID) [PMID 33961781]; SYK (IntAct/BioGRID) [PMID 10940905]; TRIM67 (BioGRID) [PMID 36215168]; TYROBP (IntAct/BioGRID/HPRD) [PMID 10604985, 10940905, 15085135].